WDR37 (Homo sapiens): relations recorded in curated interaction databases

WDR37 interacts with ATG16L1 (BioGRID) [PMID 30196744]; ATG4A (BioGRID) [PMID 33961781]; BAG3 (BioGRID) [PMID 33961781]; BAG5 (IntAct/BioGRID) [PMID 28514442, 33961781]; BRD1 (BioGRID) [PMID 31753913]; CAPN2 (BioGRID) [PMID 33961781]; CCT2 (IntAct/BioGRID) [PMID 28514442, 33961781]; CCT3 (IntAct/BioGRID) [PMID 26186194, 28514442]; CCT4 (IntAct/BioGRID) [PMID 28514442]; CCT6A (IntAct/BioGRID) [PMID 26186194, 28514442, 33961781]; CCT6B (BioGRID) [PMID 26186194]; CCT7 (BioGRID) [PMID 26186194]; CFAP184 (BioGRID) [PMID 33961781]; CLUH (IntAct/BioGRID) [PMID 26186194, 28514442, 33961781]; E2F1 (BIND) [PMID 12808131]; EDC4 (BioGRID) [PMID 24981860]; EWSR1 (IntAct/BioGRID/HPRD) [PMID 16189514]; EZR (IntAct/BioGRID) [PMID 30021884]; FBXW7 (BioGRID) [PMID 33658012]; FGFR1 (IntAct/BioGRID) [PMID 35384245]; H1-1 (IntAct/BioGRID) [PMID 30021884]; HNRNPL (BioGRID) [PMID 28611215]; HSPA2 (BioGRID) [PMID 33961781]; HSPA8 (IntAct/BioGRID) [PMID 26186194, 28514442, 33961781]; INS (BioGRID) [PMID 32457219].
WDR37 interacts with IQCF1 (IntAct/BioGRID) [PMID 28514442]; KAT14 (BioGRID) [PMID 24981860]; KAT2A (BioGRID) [PMID 24981860]; KAT2B (BioGRID) [PMID 24981860]; LEAP2 (BioGRID) [PMID 33961781]; LRRC46 (IntAct/BioGRID) [PMID 26186194, 28514442, 33961781]; MAPT (IntAct) [PMID 35063084]; MBIP (BioGRID) [PMID 24981860]; MEOX2 (BioGRID) [PMID 32296183]; MOV10 (BioGRID) [PMID 22658674]; NXF1 (BioGRID) [PMID 22658674]; PACS1 (IntAct/BioGRID) [PMID 26186194, 28514442, 33961781]; PACS2 (IntAct/BioGRID) [PMID 26186194, 28514442, 33961781]; PLEKHA4 (BioGRID) [PMID 31091453]; PPP1CC (BioGRID) [PMID 30344098]; RBM14 (IntAct/BioGRID) [PMID 28514442, 33961781]; REL (IntAct) [PMID 14743216]; RPS4Y1 (BioGRID) [PMID 33961781]; SETD2 (IntAct/BioGRID) [PMID 26186194, 28514442]; SFN (IntAct) [PMID 15778465]; SGF29 (IntAct/BioGRID) [PMID 24981860, 26186194, 28514442, 33961781]; SNCA (BioGRID) [PMID 36634849]; SNRPC (BioGRID) [PMID 35271311]; SPANXN2 (BioGRID) [PMID 33961781]; SUPT20H (BioGRID) [PMID 24981860].
WDR37 interacts with SUPT3H (BioGRID) [PMID 24981860]; SUPT7L (BioGRID) [PMID 24981860]; TADA1 (BioGRID) [PMID 24981860]; TADA2A (BioGRID) [PMID 24981860]; TADA2B (BioGRID) [PMID 24981860]; TADA3 (BioGRID) [PMID 24981860]; TAF1 (BIND) [PMID 12808131]; TAF5L (BioGRID) [PMID 24981860]; TAF6L (BioGRID) [PMID 24981860]; TAF9B (BioGRID) [PMID 24981860]; TCP1 (IntAct/BioGRID) [PMID 26186194, 28514442, 33961781]; TOMM70 (IntAct) [PMID 28514442]; TRIM25 (BioGRID) [PMID 29117863]; TRRAP (BioGRID) [PMID 24981860]; WHAMMP3 (BioGRID) [PMID 33961781]; YEATS2 (BioGRID) [PMID 24981860]; YWHAB (IntAct/BioGRID) [PMID 28514442, 33961781]; YWHAE (BioGRID) [PMID 35271311]; YWHAG (IntAct/BioGRID) [PMID 28514442, 33961781]; YWHAH (IntAct/BioGRID) [PMID 28514442, 33961781]; YWHAQ (IntAct/BioGRID) [PMID 28514442, 33961781]; YWHAZ (IntAct/BioGRID) [PMID 28514442, 33961781]; ZRANB1 (BioGRID) [PMID 35944360]; ZZZ3 (BioGRID) [PMID 24981860].